# SNU1214 UPPER AERODIGESTIVE TRACT

Organism: Homo sapiens
Source: Enrichr library Cancer Cell Line Encyclopedia
Set type: genes highly expressed in a cancer cell line relative to other lines
Resource: https://portals.broadinstitute.org/ccle/home

Genes (240):
LOC283104, WNT3, JMJD7, GSDMC, LYLDT1, KRT31, C4orf36, DUOX1, CXCL14, KRT85, KRT6C, MTUS2, PTPRZ1, FABP4, MAB21L3, KRT5, MICAL2, KRT9, ACE2, PI3, CUX1, GANC, PRR9, DAB2IP, KRT36,
OVOL1, MMP3, SERPINB3, SERPINB13, PPP1R14C, STARD5, SLC9A9, MFAP5, KRT75, DMRT2, SLC47A2, C10orf67, SPRR1A, KIZ, WNT4, LOC100506245, HOXD11, BNC1, CRNN, CLCA2, KRT6B, RMDN2, KRT14, EFNB1, DSG3,
DENND2C, PPP4R4, CCDC3, ADH7, TCHH, KLK8, KLK10, KRT17, KRT34, CIDEA, ADCY10, KRT13, TSHZ2, WDR53, LOC100507086, TGM1, FGFBP1, IL36RN, SPRR2G, ASPRV1, SPINK7, RAET1E, GDPD2, CFAP57, RXRA,
BPGM, OLFML2A, PKP1, WFDC5, RPTN, PPP1R12B, SLC31A2, ADGRF4, PNLIPRP3, KRTAP3-3, SULT1E1, INSYN1, KRT37, DUOXA1, KRT76, PAMR1, TMPRSS11D, KLK11, SLURP1, DUOX2, TP63, DLL1, SPINK13, CTXN3, KRT6A,
MIR205, DSG1, KRT33B, FRZB, LRRC75B, SPINK6, HPSE, FLG, GJB5, NGFR, NIPAL4, PLA2R1, LCE1B, HAS3, USH1G, LITATS1, LOC100506120, IL20RB, PSORS1C1, KRT1, SLC7A8, SLC7A1, P2RX7, KCNJ15, TPPP3,
EN1, ALOXE3, CAPNS2, DSC3, RTL10, LOC100505710, HOXC13, S1PR5, MPP4, SBSN, HOXD10, GLDN, GJB6, FLG2, LY6D, SERPINB7, ALOX12B, CNTN1, TRIM29, GLTP, REEP1, TBX1, CWH43, SCN4B, BBOX1,
CERS3, SFTPD, EDN2, ZNF770, BNIPL, TENT5B, SDR9C7, GBP6, LOC390940, PLA2G4F, KHDC1L, LCE3D, BDKRB2, LTB4R, FAT2, IGFL1, CALML3, DLX3, SACK1C, SPINK5, RPL3L, CRCT1, LOC646268, B4GALNT2, SPRR2A,
EGFL6, VSNL1, DLK2, OTUD1, FIBIN, IL1RN, STON2, BDKRB1, ATP1B3, ZNF385A, BPIFC, KCNJ5-AS1, IL36R, TBX18, NCK1, ARSI, SLC2A9, SOX15, PRMT8, COL17A1, FBXW2, CFAP251, KLK9, TP53AIP1, IL36G,
GNGT1, LOC100507429, FOXE1, DSC1, HSPB3, SERPINB10, KCNK10, TMEM79, FOXN1, KRT2, CSMD2, TTLL11, GPR15LG, SLC24A3, SENP8, AADACL2, GBP1P1, NRG4, GM2A, KRTDAP, TGM3, BCO2, SPRR1B, PARD6G, TREM1,
WSCD2, TRIM7, S100A12, LOC100652740, GAST, RASSF9, MPPED1, MDS2, TPRG1, KRT84, S100A8, KRT16, PHF24, CASQ2, LOC284023
